Organism: Homo sapiens
Source: Gene Ontology annotations
Aspect: biological process
Evidence codes: IBA biological aspect of ancestor; IDA direct assay

Genes annotated directly (1):
- AOAH (acyloxyacyl hydrolase): involved in, IDA PMID:1883828; IDA PMID:29343645; IBA

GO term: lipopolysaccharide catabolic process
The chemical reactions and pathways resulting in the breakdown of lipopolysaccharides, any of a group of related, structurally complex components of the outer membrane of Gram-negative bacteria.
Identifier: GO:0009104
Synonyms: lipopolysaccharide breakdown; lipopolysaccharide catabolism; lipopolysaccharide degradation; LPS catabolic process
Parent terms: is a lipopolysaccharide metabolic process; is a macromolecule catabolic process; is a lipid catabolic process; is a carbohydrate derivative catabolic process
